# abnormal ventricle myocardium morphology

Organism: Mus musculus
Source: Mouse Genome Informatics, Mammalian Phenotype annotations of single-gene genotypes

any structural anomaly of the ventricular part of middle layer of the heart, comprised of involuntary muscle

Genes whose perturbation gives this phenotype (21):
- Klf3 (Kruppel-like transcription factor 3 (basic)): Klf3<m1Cmhd>/Klf3<+> PMID:23874215; Klf3<m1Cmhd>/Klf3<m1Cmhd> PMID:23874215
- Pabir1 (PP2A A alpha (PPP2R1A) and B55A (PPP2R2A) interacting phosphatase regulator 1): Pabir1<em2Yhua>/Pabir1<+> PMID:36715298
- Foxm1 (forkhead box M1): Foxm1<tm1.1Rhc>/Foxm1<tm1.1Rhc> PMID:17366632
- Hey2 (hairy/enhancer-of-split related with YRPW motif 2): Hey2<tm1Kkb>/Hey2<tm1Kkb> PMID:23288164
- Opa3 (optic atrophy 3): Opa3<m1Votr>/Opa3<m1Votr> PMID:18222992
- Hgsnat (heparan-alpha-glucosaminide N-acetyltransferase): Hgsnat<tm1a(EUCOMM)Wtsi>/Hgsnat<tm1a(EUCOMM)Wtsi> PMID:27491071
- Ergic3 (ERGIC and golgi 3): Ergic3<tm1.1Bcgen>/Ergic3<tm1.1Bcgen> PMID:34994051
- Ctcf (CCCTC-binding factor): Ctcf<em1Hyao>/Ctcf<em1Hyao> PMID:38951485
- Mospd3 (motile sperm domain containing 3): Mospd3<Gt(PT1-ATG)124Wrst>/Mospd3<Gt(PT1-ATG)124Wrst> PMID:15533722
- Tpbpa (trophoblast specific protein alpha): b2b1247Clo/b2b1247Clo
- Ergic2 (ERGIC and golgi 2): Ergic2<tm1.1Bcgen>/Ergic2<tm1.1Bcgen> PMID:34994051
- Cap2 (cyclase associated actin cytoskeleton regulatory protein 2): Cap2<tm1e(EUCOMM)Wtsi>/Cap2<tm1e(EUCOMM)Wtsi> PMID:22945801
- Pikfyve (phosphoinositide kinase, FYVE type zinc finger containing): Pikfyve<Gt(AT0926)Wtsi>/Pikfyve<Gt(AT0926)Wtsi> PMID:23047693
- Xirp1 (xin actin-binding repeat containing 1): Xirp1<tm1Jl>/Xirp1<tm1Jl> PMID:17766470; Xirp1<tm1Jl>/Xirp1<+> PMID:17766470
- Srsf5 (serine and arginine-rich splicing factor 5): Srsf5<em1Nju>/Srsf5<em1Nju> PMID:34622152
- Hcfc1 (host cell factor C1): Hcfc1<em1Poche>/Y PMID:35013307
- Nprl3 (nitrogen permease regulator-like 3): Nprl3<tm1.1Drhi>/Nprl3<tm1.1Drhi> PMID:22538705
- Myh10 (myosin, heavy polypeptide 10, non-muscle): Myh10<ehc>/Myh10<ehc> PMID:29084269
- Plxnd1 (plexin D1): Plxnd1<em1Zho>/Plxnd1<em1Zho> PMID:34791216; Plxnd1<em1Zho>/Plxnd1<+> PMID:34791216
- Nipbl (NIPBL cohesin loading factor): Nipbl<Gt(RRS564)Byg>/Nipbl<+> PMID:19763162
- Thap11 (THAP domain containing 11): Thap11<em1Poche>/Thap11<em1Poche> PMID:35013307

Further genes annotated to more specific terms (95):
Zfp36l1 Vcam1 Pdlim3 Tgfbr3 Fadd Mecom Fbln1 Fendrr Gjc1 Abl1 Rbpj Gja1 Shroom3 Rbpms Casz1 Fgfr2 Mybpc3 Egln1 Ate1 Rxra Has2 Fgf16 Dll4 Xlch Tead1
Megf8 Nodal Bmp10 Smyd1 Shc1 Scn5a Por Ubp1 Ttn Nr2f2 Mapk11 Ncoa6 Grk2 Jarid2 Myl7 Xirp2 Smad7 Csde1 Nkx2-5 Wnk1 Csnk2a1 Wasf2 Tmem100 Med24 Calr
Sptbn1 Slc8a1 Pparg Crebbp Ankrd17 Tek Lats2 Hspb7 Pkp2 Atp2a2 Ywhae Wdfy3 Notch1 Mycn Men1 Txnrd2 Rbp4 Fkbp1a Ep300 Foxp1 Adam17 Gys1 Gata4 Itgav Nrg1
Htr2b Mapk7 Mef2c Des Zfpm2 Flrt2 Jup Map3k3 Trim37 Vegfa Acvrl1 Xbp1 Erbb4 Hand2 Tnnc1 Erbb2 Tgfb2 Rb1cc1 Foxh1 Med1

Identifier: MP:0010499
Synonyms: abormal ventricular myocardium morphology
Parent terms: is a abnormal heart ventricle morphology; is a abnormal myocardium layer morphology
Child terms with annotated genes: abnormal ventricle papillary muscle morphology (6); abnormal trabecula carnea morphology (77); ventricle myocardium hypoplasia (71); myocardial ventricular hypertrabeculation (3)
